tetrahydrofolylpolyglutamate synthase activity
Danio rerio, Gene Ontology annotations

Catalysis of the reaction: ATP + tetrahydrofolyl-(Glu)(n) + L-glutamate = ADP + phosphate + tetrahydrofolyl-(Glu)(n+1).

Identifier: GO:0004326
Synonyms: folylpolyglutamate synthase activity
Parent terms: is a acid-amino acid ligase activity
Aspect: molecular function
Evidence codes: IBA biological aspect of ancestor; IEA electronic annotation

Genes annotated directly (1):
- fpgs (folylpolyglutamate synthase): enables, IEA; IBA
